Disease: nephrotic syndrome
Species: Mus musculus
Database: Alliance of Genome Resources disease annotations
Description: A nephrosis characterized by marked increase in glomerular protein permeability resulting in marked elevation of urine protein levels, hypoalbuminemia, hyperlipidemia, and hypercoagulability.
Identifier: DOID:1184
Synonyms: Nephrotic Syndromes
Parent terms: is a syndrome; is a nephrosis
Child terms with annotated genes: Schimke immuno-osseous dysplasia (1); Pierson syndrome (2); lipoid nephrosis (6); familial nephrotic syndrome (36)
Evidence codes: IEA electronic annotation; TAS traceable author statement

Associated genes (74):
- Mpv17 (MpV17 mitochondrial inner membrane protein): implicated, TAS (Mpv17) PMID:1696177; TAS (Mpv17) PMID:10233845
- Acat1 (acetyl-Coenzyme A acetyltransferase 1): marker via orthology, IEA based on Acat1 (Rno)
- Gpx1 (glutathione peroxidase 1): marker via orthology, IEA based on Gpx1 (Rno)
- Nos1 (nitric oxide synthase 1, neuronal): marker via orthology, IEA based on Nos1 (Rno)
- Il5 (interleukin 5): marker via orthology, IEA based on IL5 (Hsa)
- Alb (albumin): implicated via orthology, IEA based on ALB (Hsa)
- Apoc2 (apolipoprotein C2): marker via orthology, IEA based on APOC2 (Hsa)
- Sod2 (superoxide dismutase 2, mitochondrial): marker via orthology, IEA based on SOD2 (Hsa)
- Ace (angiotensin I converting enzyme): implicated via orthology, IEA based on Ace (Rno)
- Scnn1g (sodium channel, nonvoltage-gated 1 gamma): marker via orthology, IEA based on Scnn1g (Rno)
- Kirrel2 (kirre like nephrin family adhesion molecule 2): implicated via orthology, IEA based on kirre (Dme), syg-1 (Cel)
- Gp1ba (glycoprotein 1b, alpha polypeptide): marker via orthology, IEA based on GP1BA (Hsa)
- Coq2 (coenzyme Q2 4-hydroxybenzoate polyprenyltransferase): implicated via orthology, IEA based on Coq2 (Dme)
- Stom (stomatin): implicated via orthology, IEA based on mec-2 (Cel)
- Gapvd1 (GTPase activating protein and VPS9 domains 1): implicated via orthology, IEA based on Gapvd1 (Dme)
- Itsn2 (intersectin 2): implicated, TAS (Itsn2<tm1Kure>) PMID:29773874
- Apoe (apolipoprotein E): marker via orthology, IEA based on APOE (Hsa)
- Soat2 (sterol O-acyltransferase 2): marker via orthology, IEA based on Soat2 (Rno)
- Igfals (insulin-like growth factor binding protein, acid labile subunit): marker via orthology, IEA based on IGFALS (Hsa)
- Nr3c1 (nuclear receptor subfamily 3, group C, member 1): marker via orthology, IEA based on NR3C1 (Hsa)
- Cpb2 (carboxypeptidase B2): marker via orthology, IEA based on CPB2 (Hsa)
- Tnfrsf11b (tumor necrosis factor receptor superfamily, member 11b (osteoprotegerin)): marker via orthology, IEA based on TNFRSF11B (Hsa)
- Serpinc1 (serine (or cysteine) peptidase inhibitor, clade C (antithrombin), member 1): marker via orthology, IEA based on SERPINC1 (Hsa); IEA based on Serpinc1 (Rno)
- Tfpi (tissue factor pathway inhibitor): marker via orthology, IEA based on TFPI (Hsa)
- Coq6 (coenzyme Q6 monooxygenase): implicated via orthology, IEA based on COQ6 (Sce), Coq6 (Dme)
- Kirrel3 (kirre like nephrin family adhesion molecule 3): implicated via orthology, IEA based on kirre (Dme), syg-1 (Cel)
- Sgpl1 (sphingosine phosphate lyase 1): implicated via orthology, IEA based on Sply (Dme)
- Scnn1a (sodium channel, nonvoltage-gated 1 alpha): implicated via orthology, IEA based on Scnn1a (Rno)
- Ptgs2 (prostaglandin-endoperoxide synthase 2): implicated via orthology, IEA based on Ptgs2 (Rno)
- Kcnj1 (potassium inwardly-rectifying channel, subfamily J, member 1): marker via orthology, IEA based on Kcnj1 (Rno)
- Apob (apolipoprotein B): marker via orthology, IEA based on Apob (Rno)
- Lipc (lipase C, hepatic type): implicated via orthology, IEA based on Lipc (Rno)
- Ednra (endothelin receptor type A): marker via orthology, IEA based on Ednra (Rno)
- Gpx3 (glutathione peroxidase 3): marker via orthology, IEA based on GPX3 (Hsa), Gpx3 (Rno)
- Smad1 (SMAD family member 1): marker via orthology, IEA based on Smad1 (Rno)
- Plce1 (phospholipase C, epsilon 1): implicated via orthology, IEA based on PLCE1 (Hsa)
- Bglap2 (bone gamma-carboxyglutamate protein 2): marker via orthology, IEA based on BGLAP (Hsa)
- Nphs1 (nephrosis 1, nephrin): implicated, TAS (Nphs1<tm1Rkl>) PMID:12039968; TAS (Nphs1<tm1Ktry>) PMID:11136707; TAS (Nphs1<Gt(pT1Betageo)1Ruiz>) PMID:12039988 | implicated via orthology, IEA based on nphs1 (Dre), sns (Dme), syg-2 (Cel) | marker via orthology, IEA based on Nphs1 (Rno)
- Cmip (c-Maf inducing protein): implicated via orthology, IEA based on CMIP (Hsa)
- Ctns (cystinosis, nephropathic): implicated via orthology, IEA based on CTNS (Hsa)
- Arhgdia (Rho GDP dissociation inhibitor alpha): implicated, TAS (Arhgdia<tm1Ytk>) PMID:10498891
- Vldlr (very low density lipoprotein receptor): marker via orthology, IEA based on Vldlr (Rno)
- Bglap3 (bone gamma-carboxyglutamate protein 3): marker via orthology, IEA based on BGLAP (Hsa)
- Nphs2 (nephrosis 2, podocin): implicated, TAS PMID:29049388; TAS PMID:19713307; TAS (Nphs2<tm1Antc>) PMID:14701729 | marker via orthology, IEA based on Nphs2 (Rno)
- Cd2ap (CD2-associated protein): implicated via orthology, IEA based on cindr (Dme)
- Apoc2l (apolipoprotein C2 like): marker via orthology, IEA based on APOC2 (Hsa)
- Apoc3 (apolipoprotein C-III): marker via orthology, IEA based on APOC3 (Hsa)
- Gpx4 (glutathione peroxidase 4): marker via orthology, IEA based on GPX4 (Hsa)
- Bglap (bone gamma carboxyglutamate protein): marker via orthology, IEA based on BGLAP (Hsa)
- Ctsl (cathepsin L): marker via orthology, IEA based on Ctsl (Rno)
- Il4 (interleukin 4): marker via orthology, IEA based on Il4 (Rno)
- Magi2 (membrane associated guanylate kinase, WW and PDZ domain containing 2): implicated via orthology, IEA based on magi2a (Dre)
- Sh3kbp1 (SH3-domain kinase binding protein 1): implicated via orthology, IEA based on cindr (Dme)
- Dgat1 (diacylglycerol O-acyltransferase 1): marker via orthology, IEA based on Dgat1 (Rno)
- Cfl1 (cofilin 1, non-muscle): marker via orthology, IEA based on Cfl1 (Rno)
- Epo (erythropoietin): implicated via orthology, IEA based on EPO (Hsa)
- Il1b (interleukin 1 beta): implicated via orthology, IEA based on IL1B (Hsa) | marker via orthology, IEA based on IL1B (Hsa), Il1b (Rno)
- Ece1 (endothelin converting enzyme 1): marker via orthology, IEA based on Ece1 (Rno)
- Nfkbia (nuclear factor of kappa light polypeptide gene enhancer in B cells inhibitor, alpha): marker via orthology, IEA based on NFKBIA (Hsa)
- A2m (alpha-2-macroglobulin): marker via orthology, IEA based on A2m (Rno)
- Ppargc1a (peroxisome proliferative activated receptor, gamma, coactivator 1 alpha): marker via orthology, IEA based on Ppargc1a (Rno)
- Apoa1 (apolipoprotein A-I): marker via orthology, IEA based on Apoa1 (Rno)
- Scnn1b (sodium channel, nonvoltage-gated 1 beta): implicated via orthology, IEA based on Scnn1b (Rno)
- Pla2g7 (phospholipase A2, group VII (platelet-activating factor acetylhydrolase, plasma)): marker via orthology, IEA based on PLA2G7 (Hsa), Pla2g7 (Rno)
- Gpam (glycerol-3-phosphate acyltransferase, mitochondrial): marker via orthology, IEA based on Gpam (Rno)
- Coq8a (coenzyme Q8A): implicated via orthology, IEA based on Coq8 (Dme)
- Fat1 (FAT atypical cadherin 1): implicated, TAS (Fat1<tm1.1Nsib>) PMID:26905694
- Kirrel1 (kirre like nephrin family adhesion molecule 1): implicated via orthology, IEA based on kirre (Dme), syg-1 (Cel)
- Stoml3 (stomatin (Epb7.2)-like 3): implicated via orthology, IEA based on mec-2 (Cel)
- Cfi (complement component factor i): marker via orthology, IEA based on CFI (Hsa)
- Alox5 (arachidonate 5-lipoxygenase): implicated via orthology, IEA based on Alox5 (Rno)
- Il1rn (interleukin 1 receptor antagonist): implicated via orthology, IEA based on IL1RN (Hsa)
- Coq8b (coenzyme Q8B): implicated via orthology, IEA based on Coq8 (Dme)
- Ddc (dopa decarboxylase): marker via orthology, IEA based on Ddc (Rno)

Further genes annotated to more specific terms (32):
- Wt1 (WT1 transcription factor)
- Stat6 (signal transducer and activator of transcription 6)
- Kank2 (KN motif and ankyrin repeat domains 2)
- Lama5 (laminin, alpha 5)
- Avil (advillin)
- Il13 (interleukin 13)
- Dgke (diacylglycerol kinase, epsilon)
- Emp2 (epithelial membrane protein 2)
- Il17a (interleukin 17A)
- Cdkn1a (cyclin dependent kinase inhibitor 1A)
- Kat2a (K(lysine) acetyltransferase 2A)
- Ptpro (protein tyrosine phosphatase receptor type O)
- Tns2 (tensin 2)
- Trpc6 (transient receptor potential cation channel, subfamily C, member 6)
- Nup160 (nucleoporin 160)
- Nup85 (nucleoporin 85)
- Ccl11 (C-C motif chemokine ligand 11)
- Kat2b (K(lysine) acetyltransferase 2B)
- Tbc1d8b (TBC1 domain family, member 8B)
- Tbc1d9b (TBC1 domain family, member 9B)
- Tbc1d8 (TBC1 domain family, member 8)
- Nup133 (nucleoporin 133)
- Nos1ap (nitric oxide synthase 1 (neuronal) adaptor protein)
- Lgals1 (lectin, galactose binding, soluble 1)
- Anxa5 (annexin A5)
- Nup107 (nucleoporin 107)
- Lamb2 (laminin, beta 2)
- Smarcal1 (SNF2 related chromatin remodeling ATPase like 1)
- Nup93 (nucleoporin 93)
- Daam2 (dishevelled associated activator of morphogenesis 2)
- Tbc1d9 (TBC1 domain family, member 9)
- Nup205 (nucleoporin 205)
